GOBP_POSITIVE_REGULATION_OF_ACUTE_INFLAMMATORY_RESPONSE_TO_ANTIGENIC_STIMULUS
Homo sapiens, MSigDB 2026.2.Hs, GO biological process

positive regulation of acute inflammatory response to antigenic stimulus

Exact source: GO:0002866

Members (5):
- CCR7 (C-C motif chemokine receptor 7)
- ZP3 (zona pellucida glycoprotein 3)
- PARK7 (Parkinsonism associated deglycase)
- BTK (Bruton tyrosine kinase)
- HLA-E (major histocompatibility complex, class I, E)
